# Human papilloma virus infection

Organism: Homo sapiens
Source: miEAA, MNDR precursor

microRNAs (7):
hsa-mir-1286, hsa-mir-1287, hsa-mir-1290, hsa-mir-205, hsa-mir-432, hsa-mir-641, hsa-mir-95
